# replicative lifespan: abnormal

Organism: Saccharomyces cerevisiae S288C
Source: Saccharomyces Genome Database phenotype annotations

The number of divisions that a cell undergoes before dying.

Genes whose perturbation gives this phenotype (5):
- YPQ1 (cationic amino acid transporter): null, classical genetics, replicative lifespan is not increased under dietary restriction (0.5% glucose) PMID:22912585
- AIT1 (Ait1p): null, classical genetics, replicative lifespan is not increased under dietary restriction (0.5% glucose) PMID:22912585
- SLM4 (Slm4p): null, classical genetics, replicative lifespan is not increased under dietary restriction (0.5% glucose) PMID:22912585
- VPS20 (ESCRT-III subunit protein VPS20): null, classical genetics, replicative lifespan is not increased under dietary restriction (0.5% glucose) PMID:22912585
- GTR1 (Rag GTPase GTR1): null, classical genetics, replicative lifespan is not increased under dietary restriction (0.5% glucose) PMID:22912585
